cytoplasmic microtubule
Candida albicans SC5314, Gene Ontology annotations

Any microtubule in the cytoplasm of a cell.

Identifier: GO:0005881
Parent terms: is a microtubule; part of cytoplasm
Child terms with annotated genes: astral microtubule (4); cortical microtubule (2); cytoplasmic microtubule plus-end (2)
Aspect: cellular component
Evidence codes: IBA biological aspect of ancestor; IDA direct assay; IEA electronic annotation

Genes annotated directly (5):
- CAALFM_C107360WA (uncharacterized protein): is active in, IBA
- CAALFM_C111250WA (microtubule-binding protein): is active in, IBA
- DYN1 (dynein heavy chain): located in, IDA PMID:18211963 | is active in, IBA
- STU2: located in, IEA
- TUB2 (beta-1 tubulin): located in, IEA

Further genes annotated to more specific terms (3):
CAALFM_C307770CA, KAR3, KIP3
